mitochondrial ATP transmembrane transport
Dictyostelium discoideum, Gene Ontology annotations

The process in which ATP is transported across a mitochondrial membrane, into or out of the mitochondrion.

Identifier: GO:1990544
Parent terms: is a ATP transport; is a purine-containing compound transmembrane transport; is a nucleotide transmembrane transport
Aspect: biological process
Evidence codes: IBA biological aspect of ancestor; IEA electronic annotation

Genes annotated directly (1):
- ancA (ADP/ATP translocase): involved in, IEA; IBA
